# Cladribine

Organism: Homo sapiens
Source: DSigDB
Evidence: approved drug, ChEMBL activity

Targets (2):
- NFE2L2 (NFE2 like bZIP transcription factor 2): Potency 13.0 nM
- TP53 (tumor protein p53): Potency 501.2 nM
